# PMC9451570-wjon-13-205-s004.xlsx-up NPE Vs NPC-GeneSymbol

Organism: Homo sapiens
Source: Enrichr library Rummagene signatures
Set type: gene sets mined from supplementary tables of open-access papers
Resource: https://rummagene.com/

Labelled up (515):
FANK1, ULBP2, CLGN, CAPS2, MACROH2A1, CXCL12, SH3RF3, EPB41L2, PYGL, SPATA6, CFAP299, ALDH7A1, KTN1, MAP3K19, UBAC1, NR2F1, KIAA2012, PEAK1, PNISR, ATP12A, FAM47E, CLEC14A, RFX3, DNAI7, TGFBR2,
SERPINB4, DNAH12, RSPH1, ENDOD1, ERICH2, CCL21, CLIC6, DRC12, PLA2G10, RHPN2, DDIT4L, CFAP73, ALOX15, GEM, SCGB2A1, SAA2, EFHC2, CFAP91, CAPN5, SERPINB11, MEIS2, LCA5L, SPAG1, SELENBP1, STRBP,
CD99, RFPL4AL1, CYB5D2, ESYT2, EDNRB, CCDC170, EPPIN-WFDC6, SPARCL1, PAIP2B, ERICH5, KIF27, RIC3, GNAL, LIMS2, MGP, AKAP9, SLC9B2, VEGFC, ULBP3, PRR15L, GDA, GLB1L, NR2F2, NFIB, KCNE1,
IFT46, DYDC1, RNF122, CALM1, NUCB2, MYH11, MCAM, GON7, RABL2B, CFAP53, TCF7, IGFBP7, SAV1, HYDIN, LRRC46, AMIGO1, AGR3, CCDC89, VPS13A, TMEM200B, KRT23, TSGA10, ZBTB44, CES1P1, ADH1A,
TRAF3IP3, NTRK3, TNFRSF4, ARHGAP25, IL6ST, PRKAG2, MPZ, DNAJA4, UMOD, SNRK, IGSF10, MAGEE1, TIPE3, BTD, SPATA17, TACC1, PROM1, UBXN10, DCHS1, CFAP300, TUBA1A, BBS4, ADCY4, RETREG1, CFAP263,
LOXL4, TRABD, PTGR1, MATN2, MYO6, TPM2, LIFR, DTNA, CFAP70, SP5, CLCN2, CFAP210, TPM3, CLEC12A, EFCAB10, CFAP69, CCDC30, TSHZ2, RAMP2, AP4M1, BACE1, TFPI2, CTAGE15, GFRA1, RGS5,
SNX29P2, RELL1, ANKRD42, SELP, PRPS1L1, ANG, MAP6, DYNLT5, ZNF709, LZTFL1, ANXA1, DUSP28, MAGI3, DKK2, CRACDL, BOK, THBS3, GNAI1, HIC1, CDC42BPA, LIN7A, SPEF2, TMEM61, NFIA, ENKUR,
PHC1, CAPRIN2, ITIH5, NCOA7, ULBP1, ENDOG, ZBBX, C2CD4B, PTK6, MYH10, LTF, TC2N, PTX3, ADD2, MRNIP, ZMYND10, CFAP47, TTC12, TLCD2, LMOD1, ZFP57, SLC22A3, NPHP1, SCUBE2, CCNQ,
KMT2A, DRC11, CD59, ECSCR, PRR7, MYRIP, CFAP58, PNMA1, ANKUB1, TMC5, ARMC2, CNPPD1, CETN2, SPTBN1, RCOR2, ADGRG2, PCBP4, CCDC81, DNAI1, LRTOMT, CFAP43, HACL1, DSTYK, RFPL4A, SPAG6,
PNP, FOXJ1, KIZ, OSBPL8, RPS25, DYNC2H1, TOMT, ENTPD3, A4GALT, HERC3, CHL1, DEGS2, APOD, SNCAIP, PIGR, CCP110, ATL1, SCGB2A2, TMEM47, CAVIN2, PLA2R1, TIMP4, FGFRL1, ADH1C, TRIM7,
MEF2A, DNAH11, ANKRD37, TCEA3, KIFAP3, ROBO1, SPAG16, MIA2, PKIB, MASP1, SAXO2, DIO3, PRR18, TNFRSF12A, DUSP18, FGFR1, GCLM, PPIL6, NEK10, CTAGE8, IQGAP2, ALDH1A3, FGF9, LRRIQ1, TRDMT1,
CEACAM20, DNAAF4, CCDC149, RFPL2, SEMA3B, PRPF3, SYNE1, CLIC5, TMX4, PKNOX2, HGF, IFT43, KIF9, CYBRD1, SLC22A4, CD36, CSPP1, DACT2, PAGR1, PLEKHH2, CEP41, PHC3, RFPL3, FLT4, SOD3,
RFX2, MFSD6L, DHRS7, ADH1B, FAM216B, ADAMTS9, PHF1, CAMK2G, VWA3B, CTAGE6, CFAP95, TSPAN18, CES1, TMEM232, CTAGE4, TMF1, CCL19, VSIG8, NCOA3, SERTAD4, RABL2A, EPAS1, STOX1, PRR15, DNAH6,
DDX59, KDR, ZFP36, CLXN, STIM2, CTAGE9, SLPI, HS3ST3A1, NEK11, DNAAF2, ADD3, CCDC110, CLMN, TMEM132C, ARHGAP42, EDN1, MS4A8, ZDHHC14, TCF7L1, HOATZ, CFAP184, LRRC23, ZFP82, LRRC34, KIF3A,
WNT9A, MORN3, IK, LXN, SCNN1A, GATA2, PTGDS, TDRD1, ENPP4, CFAP251, RUFY3, DNAI3, DRD1, MSMB, KLF2, CNTN2, SNTN, FZD4, SGMS2, CIBAR2, EFNB3, CDH5, MNS1, THNSL2, RSPH4A,
DLEC1, ZNF474, IL33, MID1, CHMP2A, GALNT6, PCDH1, SNX29, TMEM100, EFHB, CAPN8, PLEKHS1, DMRTA1, NEK4, DCDC2C, AKAP14, MOK, CIDEC, GALNT12, BBS9, DRC1, DNAI4, DNAAF1, DRC3, SETD7,
CTNNAL1, SAYSD1, CFAP52, EPPIN, SECISBP2L, PON3, PRORP, RAP1A, RFPL1, RPTN, PCM1, SLC16A5, CCN1, RCAN3, HPGD, ARMC3, ERN2, ZBTB16, CFAP90, CTAGE1, RHPN2P1, TRPC1, AK7, PLPP6, LGALS3,
TENT5B, RABEP1, IFT54, SDCBP, WDR54, LRRC56, RAB3B, H2AJ, SERPINB3, ATG14, TNIP1, HSPA1L, PSCA, BBOF1, LRRN3, FYB2, SAA1, SEC22C, CCL28, PRRT3, FGF10, ACO1, STOML1, TTLL9, TMEM231,
CLIP1, TNRC6B, CFTR, SELENOP, GABRA2, BCS1L, MTA1, ADRA2C, MPZL3, RGS22, ODAD4, TEKT1, ZFAND2B, LMNA, APC, ROPN1B, PPP1R3F, TBX1, ROPN1, RASGRP2, TTLL3, AHNAK, KIF26A, CA8, EBNA1BP2,
SPATA18, CEP112, FOXO3, EGR3, ABCB1, FAM47E-STBD1, DNAH8, DNAJB13, CABCOCO1, CCDC39, KANK1, SRD5A2, MYLK, VIPAS39, KRT222, NUTM1, MYO18A, CALD1, EFNB2, ZBTB37, CLDN8, ASPRV1, TSPYL2, GLIPR2, PRSS23,
MARCHF10, ULK2, LONRF3, CCDC181, STK32C, ATXN3, ADGRL2, UPK1B, FAM13C, CHP2, MORN5, PSMC5, CFAP298, USP19, LRRC4B

Study: PMC9451570
